Disease: autosomal recessive spinocerebellar ataxia 21
Species: Caenorhabditis elegans
Database: Alliance of Genome Resources disease annotations
Description: An autosomal recessive cerebellar ataxia that has material basis in homozygous or compound heterozygous mutation in the SCYL1 gene on chromosome 11q13.
Identifier: DOID:0111155
Synonyms: acute infantile liver failure-cerebellar ataxia-peripheral sensory motor neuropathy syndrome; autosomal recessive spinocerebellar ataxia 21 with hepatopathy; CALFAN SYNDROME; SCAR21; SCYL1-RELATED CONDITION
Parent terms: is a autosomal recessive cerebellar ataxia
Evidence codes: IEA electronic annotation

Associated genes (1):
- scyl-1 (Protein kinase domain-containing protein): implicated via orthology, IEA based on SCYL1 (Hsa), yata (Dme)
